Organism: Homo sapiens
Source: Harmonizome dataset GAD Gene-Disease Associations
Set type: disease
Association: gene-disease associations curated from genetic association studies
Measurement: genetic association by data aggregation from genome-wide association and other genetic association studies

Genes (23):
- BCL3 (BCL3 transcription coactivator)
- BMP4 (bone morphogenetic protein 4)
- CYP1A1 (cytochrome P450 family 1 subfamily A member 1)
- CYP2E1 (cytochrome P450 family 2 subfamily E member 1)
- GSTM1 (glutathione S-transferase mu 1)
- GSTT1 (glutathione S-transferase theta 1)
- MSX1 (msh homeobox 1)
- MTHFD1 (methylenetetrahydrofolate dehydrogenase, cyclohydrolase and formyltetrahydrofolate synthetase 1)
- MTHFR (methylenetetrahydrofolate reductase)
- MYH9 (myosin heavy chain 9)
- NECTIN1 (nectin cell adhesion molecule 1)
- PDGFC (platelet derived growth factor C)
- RUNX2 (RUNX family transcription factor 2)
- TCN2 (transcobalamin 2)
- TGFA (transforming growth factor alpha)
- TGFB3 (transforming growth factor beta 3)
- WNT11 (Wnt family member 11)
- WNT3 (Wnt family member 3)
- WNT3A (Wnt family member 3A)
- WNT5A (Wnt family member 5A)
- WNT7A (Wnt family member 7A)
- WNT8A (Wnt family member 8A)
- WNT9B (Wnt family member 9B)

Gene set: cleft lip; cleft palate;
disease cluster belonging to disease group developmental (Genetic Association Database)
